SUPT20H (Homo sapiens): relations recorded in curated interaction databases

SUPT20H interacts with AQP2 (BioGRID) [PMID 28931009]; ATG9A (IntAct/BioGRID) [PMID 19893488]; ATXN1 (IntAct/BioGRID) [PMID 16713569, 32814053]; ATXN7 (IntAct/BioGRID) [PMID 19114550, 24981860, 33961781]; ATXN7L2 (BioGRID) [PMID 24981860]; ATXN7L3 (IntAct/BioGRID) [PMID 19114550, 24981860, 26186194, 27601583, 28514442, 33961781]; AURKA (BioGRID) [PMID 28218735]; BRD3 (BioGRID) [PMID 30554943]; BRD4 (BioGRID) [PMID 32416067]; DR1 (BioGRID) [PMID 24981860]; DYRK1A (BioGRID) [PMID 31024071]; EDC4 (BioGRID) [PMID 24981860]; ELF4 (IntAct/BioGRID) [PMID 35140242]; ELK3 (IntAct/BioGRID) [PMID 35140242]; ENY2 (BioGRID) [PMID 24981860, 35271311]; ESR1 (IntAct/BioGRID) [PMID 31527615]; FEV (IntAct/BioGRID) [PMID 35140242]; FYN (BioGRID) [PMID 33961781]; H3-4 (BioGRID) [PMID 20850016]; H3C1 (IntAct/BioGRID) [PMID 29568061]; H3C10 (IntAct/BioGRID) [PMID 29568061]; H3C11 (IntAct/BioGRID) [PMID 29568061]; H3C12 (IntAct/BioGRID) [PMID 29568061]; H3C2 (IntAct/BioGRID) [PMID 29568061]; H3C3 (IntAct/BioGRID) [PMID 29568061].
SUPT20H interacts with H3C4 (IntAct/BioGRID) [PMID 29568061]; H3C6 (IntAct/BioGRID) [PMID 29568061]; H3C7 (IntAct/BioGRID) [PMID 29568061]; H3C8 (IntAct/BioGRID) [PMID 29568061]; H4C1 (BioGRID) [PMID 30804502]; H4C11 (BioGRID) [PMID 30804502]; H4C12 (BioGRID) [PMID 30804502]; H4C13 (BioGRID) [PMID 30804502]; H4C14 (BioGRID) [PMID 30804502]; H4C15 (BioGRID) [PMID 30804502]; H4C16 (BioGRID) [PMID 30804502]; H4C2 (BioGRID) [PMID 30804502]; H4C3 (BioGRID) [PMID 30804502]; H4C4 (BioGRID) [PMID 30804502]; H4C5 (BioGRID) [PMID 30804502]; H4C6 (BioGRID) [PMID 30804502]; H4C8 (BioGRID) [PMID 30804502]; H4C9 (BioGRID) [PMID 30804502]; HECW2 (BioGRID) [PMID 24163370]; HS1BP3 (BioGRID) [PMID 33961781]; JAZF1 (IntAct) [PMID 35016035]; KAT14 (BioGRID) [PMID 24981860]; KAT2A (BioGRID) [PMID 18838386, 19114550, 24981860, 31753913, 33961781]; KAT2B (BioGRID) [PMID 24981860, 31753913, 33961781]; KLF6 (IntAct/BioGRID) [PMID 35140242].
SUPT20H interacts with KLF8 (IntAct/BioGRID) [PMID 35140242]; KPNA1 (IntAct/BioGRID) [PMID 26496610, 33961781]; LCOR (IntAct) [PMID 35914814]; LDLRAD1 (BioGRID) [PMID 33961781]; LHX1 (IntAct/BioGRID) [PMID 35140242]; MAD2L1 (BioGRID) [PMID 33961781]; MAP3K7 (BioGRID) [PMID 32410369]; MAPK1 (BioGRID) [PMID 21988832]; MAPK14 (IntAct/BioGRID) [PMID 16751104, 19893488, 20936779, 21988832]; MBIP (BioGRID) [PMID 24981860]; MED23 (IntAct/BioGRID) [PMID 25281560]; MYC (IntAct/BioGRID) [PMID 30415952, 35140242]; MYCL (IntAct/BioGRID) [PMID 28514442, 33961781]; MYLK4 (BioGRID) [PMID 26186194, 33961781]; NPM1 (IntAct/BioGRID) [PMID 30021884]; PDIA3 (IntAct/BioGRID) [PMID 30021884]; PLAC1 (BioGRID) [PMID 26186194, 33961781]; PML (BioGRID) [PMID 34795231]; PRAMEF9 (BioGRID) [PMID 33961781]; PRNP (BioGRID) [PMID 36543142]; RARA (BioGRID) [PMID 30021884]; RIGI (BioGRID) [PMID 32513696]; RPLP2 (IntAct/BioGRID) [PMID 30021884]; SF3B3 (BioGRID) [PMID 35271311]; SF3B5 (BioGRID) [PMID 35271311].
SUPT20H interacts with SGF29 (IntAct/BioGRID) [PMID 20850016, 24981860, 26186194, 26496610, 28514442, 33961781]; SLX4 (BioGRID) [PMID 37071664]; SOX4 (IntAct/BioGRID) [PMID 35140242]; STAT3 (BioGRID) [PMID 21988832]; SUPT3H (BioGRID) [PMID 18838386, 24981860, 33961781]; SUPT7L (BioGRID) [PMID 24981860, 33961781]; TADA1 (IntAct/BioGRID) [PMID 24981860, 26186194, 28514442, 33961781]; TADA2A (BioGRID) [PMID 24981860]; TADA2B (IntAct/BioGRID) [PMID 24981860, 26186194, 28514442, 33961781]; TADA3 (IntAct/BioGRID) [PMID 24981860, 26186194, 28514442, 33961781]; TAF10 (BioGRID) [PMID 17643375, 19114550, 24981860, 33961781]; TAF12 (BioGRID) [PMID 24981860, 33961781, 35271311]; TAF5L (BioGRID) [PMID 24981860, 33961781]; TAF6L (IntAct/BioGRID) [PMID 24981860, 28514442, 33961781]; TAF9 (BioGRID) [PMID 24981860, 33961781]; TAF9B (BioGRID) [PMID 24981860, 33961781]; TIPARP (BioGRID) [PMID 35439318]; TRRAP (IntAct/BioGRID) [PMID 19114550, 24981860, 26496610, 33961781, 35271311]; UBQLN4 (IntAct/BioGRID) [PMID 16713569]; USP22 (IntAct/BioGRID) [PMID 19114550, 19615732, 24981860, 32410369, 33961781, 35271311]; USP27X (BioGRID) [PMID 24981860]; USP4 (BioGRID) [PMID 32410369]; USP51 (BioGRID) [PMID 24981860]; WDR37 (BioGRID) [PMID 24981860]; YEATS2 (BioGRID) [PMID 24981860].
SUPT20H interacts with ZZZ3 (BioGRID) [PMID 24981860].
SUPT20H is affected by zinc atom (IntAct) [PMID 11564863, 14681455, 15115762, 18206972, 18250150, 18936164 and 8 more].
SUPT20H is in a complex with ADA (CORUM) [PMID 26468280]; ATXN7 (IntAct/CORUM) [PMID 11564863, 14681455, 15115762, 18206972, 18250150, 18838386 and 9 more]; ATXN7L1 (CORUM) [PMID 26468280]; ATXN7L2 (CORUM) [PMID 26468280]; ATXN7L3 (IntAct/CORUM) [PMID 11564863, 14681455, 15115762, 18206972, 18250150, 18838386 and 10 more]; ENY2 (IntAct/CORUM) [PMID 11564863, 14681455, 15115762, 18206972, 18250150, 18838386 and 9 more]; KAT2A (IntAct/CORUM) [PMID 11564863, 14681455, 15115762, 18206972, 18250150, 18838386 and 10 more]; KAT2B (IntAct) [PMID 11564863, 14681455, 15115762, 18206972, 18250150, 18936164 and 8 more]; SAP130 (CORUM) [PMID 18838386]; SF3B3 (IntAct) [PMID 11564863, 14681455, 15115762, 18206972, 18250150, 18936164 and 8 more]; SF3B5 (IntAct) [PMID 11564863, 14681455, 15115762, 18206972, 18250150, 18936164 and 8 more]; SGF29 (IntAct/CORUM) [PMID 11564863, 14681455, 15115762, 18206972, 18250150, 18838386 and 10 more]; SUPT3H (IntAct/CORUM) [PMID 11564863, 14681455, 15115762, 18206972, 18250150, 18838386 and 10 more]; SUPT7L (IntAct/CORUM) [PMID 11564863, 14681455, 15115762, 18206972, 18250150, 18838386 and 10 more]; TADA1 (IntAct/CORUM) [PMID 11564863, 14681455, 15115762, 18206972, 18250150, 18838386 and 9 more]; TADA2B (IntAct/CORUM) [PMID 11564863, 14681455, 15115762, 18206972, 18250150, 18838386 and 10 more]; TADA3 (IntAct/CORUM) [PMID 11564863, 14681455, 15115762, 18206972, 18250150, 18838386 and 10 more]; TAF10 (IntAct/CORUM) [PMID 11564863, 14681455, 15115762, 18206972, 18250150, 18838386 and 10 more]; TAF12 (IntAct/CORUM) [PMID 11564863, 14681455, 15115762, 18206972, 18250150, 18838386 and 10 more]; TAF5L (IntAct/CORUM) [PMID 11564863, 14681455, 15115762, 18206972, 18250150, 18838386 and 10 more]; TAF6L (IntAct/CORUM) [PMID 11564863, 14681455, 15115762, 18206972, 18250150, 18838386 and 10 more]; TAF9 (IntAct/CORUM) [PMID 11564863, 14681455, 15115762, 18206972, 18250150, 18838386 and 10 more]; TAF9B (CORUM) [PMID 26468280]; TRRAP (IntAct/CORUM) [PMID 11564863, 14681455, 15115762, 18206972, 18250150, 18838386 and 10 more]; USP22 (IntAct/CORUM) [PMID 11564863, 14681455, 15115762, 18206972, 18250150, 18838386 and 10 more].